GO term: Wnt signaling pathway
Species: Xenopus tropicalis
Database: Gene Ontology annotations
Description: The series of molecular signals initiated by binding of a Wnt protein to a frizzled family receptor on the surface of a target cell and ending with a change in cell state.
Identifier: GO:0016055
Synonyms: frizzled signaling pathway; frizzled signalling pathway; Wg signaling pathway; Wg signalling pathway; Wingless signaling pathway; Wingless signalling pathway
Parent terms: is a cell surface receptor signaling pathway
Child terms with annotated genes: non-canonical Wnt signaling pathway (20); canonical Wnt signaling pathway (55)
Aspect: biological process
Evidence codes: IBA biological aspect of ancestor; IEA electronic annotation; IMP mutant phenotype; ISS sequence or structural similarity; TAS traceable author statement

Genes annotated directly (7):
- fzd7 (frizzled class receptor 7): acts upstream of or within, ISS
- lrrfip2 (leucine rich repeat (in FLII) interacting protein 2): acts upstream of or within, ISS
- pax3 (paired box 3): acts upstream of or within, ISS; IEA
- strn (striatin): involved in, IBA
- tbx5 (T-box 5): acts upstream of or within positive effect, IMP (part of lung development) PMID:30352852
- wnt2 (Wnt family member 2): acts upstream of or within, IEA | acts upstream of or within positive effect, TAS (part of lung development) PMID:30352852
- wnt2b (Wnt family member 2B): acts upstream of or within, IEA | acts upstream of or within positive effect, TAS (part of lung development) PMID:30352852

Genes annotated directly: acts upstream of or within, IEA (43):
apc, apc2, dixdc1, draxin, dvl1, dvl2, dvl3, frzb2, fzd4, kremen1, lef1, lrp5, lrp6, ndp, nkd1, pax7, rnf146, sfrp1, tax1bp3, tcf7, tcf7l1, tcf7l2, wls, wnt1, wnt10a,
wnt10b, wnt11, wnt11b, wnt16, wnt3, wnt3a, wnt3al, wnt4, wnt5a, wnt5b, wnt6, wnt7a, wnt7b, wnt7c, wnt8a, wnt8b, wnt9a, wnt9b

Further genes annotated to more specific terms (24):
bcl9l, frzb, ctnnb1, sfrp5, szl, sfrpx, sfrp2, fzd2, fzd3, sfrp4, fzd6, vangl2, fzd10, jup, LOC493495, ryk, fzd9, bcl9, iqgap1, adgra2, mink1, fzd8, fzd1, fzd5
